regulation of lymphocyte activation
Homo sapiens, miEAA, miRPathDB GO Biological process mature

microRNAs (33):
- hsa-miR-200b-3p
- hsa-miR-4670-5p
- hsa-miR-9-5p
- hsa-miR-625-3p
- hsa-miR-135a-5p
- hsa-miR-101-3p
- hsa-miR-127-3p
- hsa-miR-146a-5p
- hsa-miR-224-5p
- hsa-miR-223-3p
- hsa-miR-574-3p
- hsa-miR-34b-5p
- hsa-miR-27a-5p
- hsa-miR-146b-5p
- hsa-miR-133a-3p
- hsa-miR-200c-3p
- hsa-miR-582-5p
- hsa-miR-145-5p
- hsa-miR-21-5p
- hsa-miR-503-5p
- hsa-miR-503-3p
- hsa-miR-200a-3p
- hsa-miR-126-3p
- hsa-miR-214-3p
- hsa-miR-155-5p
- hsa-miR-451a
- hsa-miR-205-5p
- hsa-miR-3191-5p
- hsa-miR-34a-5p
- hsa-miR-22-3p
- hsa-miR-320c
- hsa-miR-133b
- hsa-miR-125a-5p
